# HOXC13 (homeobox C13)

Organism: Homo sapiens
Source: ChEA3 tissue library, ovary
Content: genes co-expressed with the factor in samples of this tissue

Co-expressed genes (300):
HOXC11, RP1-85D24.1, HNRNPAB, MRPL35P2, UFSP1, FLYWCH2, HOXA13, CNIH2, GATA2, L1CAM, HPDL, RP11-80H5.5, AC004383.3, COX5A, PDAP1, GCSH, HSPB1P2, FOXF2, SFXN1, HMG20B, ENDOG, ASIC1, RP11-258C19.4, MACROD1, MAPK4,
RP4-655L22.4, RP11-577H5.1, PRAF2, DPY19L2P5, INAFM1, RP11-521C10.1, CNFN, HOXC10, MCM7, ANKRD34A, PIERCE2, RPS2P5, PCNPP1, COPS3, C19orf73, GINS2, HNRNPA1, SRM, Z69890.1, MANEAL, CRTAP, RP11-390G14.1, CDRT15, WBP1LP2, NME2,
IGFL1P1, RPL23AP42, PRPS1, HCN2, CLPSL2, PPDPF, ZNRF2P1, EEF2, RPS24P17, RP13-672B3.2, NME1, RP11-216L13.17, PIAS3, ETFA, MID1IP1, PPIA, RP11-15K19.2, PREP, HSD17B10, SLC25A35, C1QBP, RRM2, MCCC2, UBE2T, FTSJ3,
ITPKA, RP11-507E23.1, UBA52P6, FAM131C, GAL, NUP210P3, SYT12, SLC25A43, SF3B4, PODXL2, RP11-562I5.2, LAGE3, ZG16B, MYDGF, AKT1S1, RP11-26J3.4, RP11-666O2.5, CERS2, PIMREG, NICOL1, RP11-460N20.4, CACNG6, MSH5-SAPCD1, HNRNPA1P30, CENPN,
PRDM12, FOXI1, EIF5A, H2AJ, BMP2, RNFT1P3, LRRC26, PPIAP27, STIP1, METRN, GLRX2, TCFL5, TIMP4, SLC7A5, NHP2, PRDX4, G6PD, RRM1, SAPCD2, HEXB, SAP30, TLX3, CDKN3, HPRT1, RPL7AP30,
NME1-NME2, MRPS34, RP3-417G15.1, GSK3A, CYCSP10, FAM220CP, TPBG, RP11-752P2.2, ATP6AP1, RPA1, PTP4A1, CENPH, CNOT4P1, ISL2, ISCA1P1, PLP2, TROAP, OTULINL, TPSP2, GJC3, RPS24P8, RPL23P2, AURKA, TFF1, AC114776.1,
TMEM160, TEX46, RPSAP17, SMOC1, CTC-550B14.1, SAE1, RPP25, RPS2, SYPL2, MCTS2, CDT1, AC004129.9, DYNC2I2, TSACC, PLD6, BEGAIN, RP11-326C3.16, DHX33, BNIP3P11, EEF1A2, PDF, PPIAP32, UTP18, RPSAP19, UGT1A8,
RP11-5P22.1, F8A3, PPP1R35, CHAC2, PHKA1, PGP, GNL3LP1, MYPN, RPS15AP1, TGFBR1, CTD-2010I16.1, RP13-685P2.7, CCDC47, ATP5MF-PTCD1, HNRNPA1P16, TLE6, RP11-10I6.2, SMARCD2, POLDIP2, EIF4A1P4, ATP1B3, FAM27B, RP11-266L9.4, SLC35B2, TMEM52,
SERPINB6, DUSP13B, SPATA2L, RP11-745A24.2, NDUFB11, SMIM45, AP1S1, AC007969.5, MRPL12, RASD2, S100P, SNRNP25, BASP1, RP11-187C18.3, DUTP6, RPL12P10, RPSAP39, CTA-246H3.11, MRPL41, RP11-463O9.1, RP11-248C1.4, DKK1, KRT18, PSMD6, B3GAT3,
C2CD4C, TRIM37, PRR14, NPY4R2, RTN4RL1, HCCS, CTD-2086L14.1, PSMD7, PSMA4, MRFAP1, KRT7, PLPPR3, DIO2, TMPOP2, ADM5, ID3, AC006449.1, AC006449.2, CTB-50L17.2, NPM1, GATA3, RPL21P110, RP11-514P8.7, ZNF488, PTP4A2P1,
ABHD12, LINC01556, AF277315.13, FSTL3, RFC3, GRB2, PDXP, RAB3A, SLC3A2, MYBL2, RHOD, PCBP2, ADARB1, EPOP, ALPI, RCCD1, NMB, KPNA2, KIF20A, DCLRE1B, TRBV20OR9-2, YBEY, SPTSSA, CTD-2576F9.1, CHCHD10,
TMEFF2, TRIP13, CHCHD4, VN1R51P, UBB, NT5C, CA9, RPL7AP66, SNRPA, SPAG5, RAB1B, SENP3, STMN2, MSRB2, SLF1, RPL7AP6, LRP11, RPL13P12, HADHA, HEATR6, VKORC1, RPL23AP48, PBK, RSAD1, AFG2B
